Organism: Homo sapiens
Source: Enrichr library Rummagene signatures
Set type: gene sets mined from supplementary tables of open-access papers
Resource: https://rummagene.com/

Labelled up (992):
TPT1 SEMA5A H4C6 MTX3 UVRAG GLTP BCAN GRM3 GTF2H2C_2 LHX1 ANKRD16 GABRP NPSR1 TRNAU1AP RUMY2 NUP37 LBX2 ADAMTS17 USP30 OSBPL10 FOXN3 H4C8 DMKN HMGCS1 HNF1A
EXT1 ITSN2 PSMD7 DPP10 CYFIP2 NPPA IQCJ-SCHIP1 MAPK8IP1 INO80B NUTM2E WDR86 BCAR3 PEBP4 OR4F21 CNTNAP5 PHF20 ATG7 IL21 SLIT2 GTSF1 ZGPAT CKMT1B ZBTB37 H4C1 ADO
PMEPA1 SLC6A13 MED13L DDX39B SLC25A39 IQCH FAM86B2 SMARCAL1 PTPRE MKLN1 MNX1 PTGER3 MYH8 IGSF6 EFCAB14 SND1 HEATR5A DACT2 NDUFAF6 EFCAB3 THY1 NR6A1 SUCLA2 COP1 SOX2
SLC25A18 CCDC85C OSER1 PVRIG SORD KLHL7 BEGAIN DHCR24 CHRNA5 SPOPL SCIMP DNAH3 ARHGEF7 QKI AKR1C4 IRAG1 NPEPL1 CHD4 TRIM50 MAPKBP1 TMEM41B CDYL H4C4 INO80 HTR1A
SENP8 H4C15 CYP3A5 TPBGL AFTPH PRTG TP73 PGAM2 LIN37 CSF2RA RAB11B SLC12A5 PARP2 NPEPPS EIF2B5 GHSR A1BG H2BC18 GLS KCNIP1 ANKRD6 RPL17 EFCAB6 RXFP1 ATP1A1
FAM181A IL17B CABLES1 ATP2B4 STIM2 ZNF385A SLC6A15 RASAL2 CLPB DAGLA H2AZ2 TMEM191C TCP10L GCC2 MAD2L1 YIPF1 MCPH1 POFUT2 INPP5A RXRG CCDC85A MYG1 ITGA3 NUTM2B ELMO2
NTM PCDHB3 DES ENTPD1 ADAMTS13 ASRGL1 CALB2 MYCN GPATCH2 ZNF483 KALRN MBTPS1 PTPN21 KHDRBS2 HOXA2 MMEL1 AHNAK IL10RA PSMB8 CATSPERB TBC1D22A SYAP1 CHST2 GP1BB FCGR1A
BRD2 CHKB ULBP2 DNAJC3 GALNT9 H4C14 GTF2H2C ICMT KPNA3 MDN1 TMED4 FCGR1BP ARMC2 A2M TMEM191B PEAK1 TMEM256 MTCL1 ZEB1 SLC25A53 MATN3 SLC4A8 BCL7B THOC3 NAPA
METRN RABL2A SLC35E2B SLC25A34 SAP30L KYAT1 TAPT1 VAC14 GINS4 HSDL2 TDRKH STX17 MARCHF4 SHC3 ZMIZ2 PANK2 PAXBP1 SRD5A3 SRGAP1 SLC35E2A RHOU FN3KRP MOV10 ABHD2 FAM86B1
MYH2 ZNF248 ST3GAL3 ZBTB1 TOX HOXA11 NOL8 TTC36 NTN5 PUS1 PI4K2B AKR1C2 RALY E4F1 RBBP6 SNX29 MRPS30 NAV2 SIKE1 CMSS1 NUDT13 ZGRF1 FUT8 ULBP3 KCNH1
GTF2H2 CREM AQP2 STRC VIRMA PPP1R21 FSD2 ASIC2 SRGAP3 UNKL KCNMB2 PINX1 AHI1 MRE11 NDUFV2 CACYBP SLC45A4 IFT27 EPGN TAOK1 SNAI3 REXO4 OTOA MPC1 MYO1G
ECE1 DNTT HELLS TRIM37 GAS6 CUX1 SERPINE1 SH3GL3 ABCA12 NSUN5P2 CFAP418 H4C11 FRG1 H4C5 TRPV1 LCMT1 KLHDC9 LRRC9 GSK3B NFE2L2 MACC1 RUNX2 STRCP1 FBXL16 PLD2
EPS15 TMEM82 APLP2 PTPRN2 MYO5C RPH3AL GRB2 ZFHX3 SPNS2 MICB CTTNBP2NL OXCT1 MAPKAPK5 TMEM109 GGA3 EPM2A PEDS1 CYP2U1 HECTD4 TNS1 KCNK12 COQ10A ELAPOR1 BCL7A GNG2
VRK1 MSLN DNAJC25 RIPOR1 MARCHF6 CCDC157 MMP9 NDUFA2 ADGRV1 SERHL2 UBE2E2 AKAP13 KCNJ10 YAE1 CORO1A THBS3 ZER1 PITPNB IDH1 SNTG2 STX16 KLHDC1 BSN DMTF1 NT5C3A
ANO6 CA11 BIN3 KDM4A MAGOH PLCD1 CAV1 EXOC7 SLC9A7 SHPRH TNFAIP3 ITFG1 SEPTIN5 CCDC18 MTERF4 DIPK1B STAR MINDY4 ARHGEF10 UPK1A MORC3 PILRB E2F8 MSTO1 ATXN1L
ZCCHC17 HOXA10 UTY HIF1A TMEM25 RNF11 IKBKB TNR FLVCR1 WDR25 CASTOR2 LSS PDE2A SV2C PTGR1 RNF34 SNCA DFFA GPR75-ASB3 WASL RUMY1 FAM3D ARHGAP15 UBAC2 FILIP1L
NUTM2F P3H2 RPL30 JMJD1C RNF43 DLX6 CSAD PFDN5 MTHFD2L PSMA5 CCM2 BMP8B ERCC6L2 BDNF PEDS1-UBE2V1 COL6A2 SLC41A3 ATF7IP SLC1A7 SREBF2 FSIP1 SCG5 TIAM1 STAU2 DEPTOR
EXOSC4 CRISPLD2 SNAP25 VASH1 DCUN1D2 FETUB CBX7 AKR1C3 APOBEC3D RUMY3 MNT SYT9 ANKRD34C MCF2L FMC1 ANKFY1 TMEM263 VWA1 ADARB1 SASS6 RUMY4 OLFML1 ATOX1 CC2D2B HDGFL3
BAIAP2 LAP3 PCGF1 CEP295 SNX10 ZW10 ARHGAP5 FBP2 FAM135A IFNGR2 NKD1 DIXDC1 PFKL TDRD7 ADAMTS18 UBE2S MICAL2 SMG7 EIF4B SMG1 STX3 CCDC13 SYNJ1 ACP5 FMC1-LUC7L2
ACMSD GLYCTK SCOC CDC123 GSTM1 TTYH2 CYP26C1 AFDN PELP1 COG7 CIAO2B CPB2 PBX4 NSUN5 SIPA1L1 EPB41L4A SBF2 SNX29P2 DNASE1L2 PPM1J KIF21B NEBL ISM1 RASSF8 SLC7A11
VPS13C SLC26A4 TUT1 BCL11A DYRK3 MTUS1 CENPP RNPS1 FAM111A SP2 N4BP2L2 PAXIP1 MUC20 NFE2L1 CA3 ROGDI RAET1G CCNQ ESRRB EOLA2 MAN2C1 ZNRD2 BMPR1B MAPRE2 MSI1
BNIP3 AQP5 GNAS SLC25A5 CLASP1 G3BP1 NUP107 UCHL1 PDXDC1 DNPEP NSUN6 PIEZO1 MYH7 NDUFAF1 ADGRL3 ITPR2 H4C16 YPEL2 HMBOX1 AKR1C1 SRSF6 FAM228B NR1H2 GRM7 STX8
TAC3 ZNF821 NNT MTHFSD GPT WDR24 TMC3 PGM5 FHL2 ZBTB46 CSRP3 H4C3 ARHGEF5 EDRF1 TAT CCND2 CPVL POLE4 ITGA6 ARMCX4 NCAPD2 ARHGEF26 GOLM2 MEF2C ZCCHC14
WBP1 LSM1 CA2 TMCO6 TSNAX PIK3R5 BTG2 ATP2B1 CYP17A1 SNRK PLSCR3 NUTM2A NCAPD3 OTULIN AFMID ITGA5 ARHGAP42 CAMTA1 PRPF19 RB1 IL6R ULBP1 IL6 ATP11A EMX2
ATP13A3 POLD4 ABHD16A CCNG1 TMEM50B LUC7L2 BMP8A TMEM132D RGMB CNIH3 TMEM184B GRK6 HERPUD2 LIMD1 RAD51 UBR5 PARG MLLT6 SPDYE4 ZNF213 PRKAG2 WDR74 RTCA SNAPC2 DENND4C
MYH1 DSEL CHD9 PTMA PIK3R3 MACROD2 SESN3 SYCE1L LHX5 RARA WDR81 FOXK2 SLC38A2 H2AZ1 APOBEC3G H4C2 TCERG1L CKMT1A DNAJB13 ZFTA DLG2 PITRM1 TRPV2 DCXR POLR1H
CEP83 RMI2 PIN1 SIVA1 RAET1L ADGRL1 AP3M2 OR4F16 UMODL1 IL21R NUTM2D EIF2AK3 SNAP23 SLC25A24 PRKAR2A PELI3 CADM1 SERHL OR1B1 TRAPPC1 BNIP3L BLM NLGN4X CENPH MYL12B
NECAB1 HECW1 GRTP1 SLC6A12 TRPM2 SPECC1 ARHGEF4 PRR7 PARD3 PRP4K NECTIN1 EEF2KMT MEDAG ZNF275 KCNJ8 SLC71A1 HSD11B2 MAZ LYRM2 DHX35 ASB3 DENND6A SKOR1 COL5A1 ENDOU
METTL9 UBE2D3 H4C9 UBB STK4 PDX1 CHRND DISC1 BMP2K CBR3 CROT SENP5 COLEC11 TMEM26 GJA5 JAKMIP3 GOPC SYT1 H3C13 OR4F29 FRMD4A TMLHE MXI1 IRX4 LDLRAD4
RUFY1 CASTOR3P PTPRM SLC2A13 EVL FRMD6 KCTD11 CYP1B1 VSX1 H4C13 CD24 U2SURP SLC9A3 RABGAP1L ZFPM2 SNED1 FOCAD KDM4C EDNRB ADAM15 SRRM2 BUD23 SALL1 LSAMP CD164
STRIP1 ZNF205 HS3ST3B1 IFNAR2 DNM3 ING2 ADAMTS16 HSPA12A KCNAB1 LSP1 TM4SF19 DENND2B IFT88 ACAT2 ACKR5 VPS33B PDCL CLSTN2 SLC28A2 NEK2 SGSM2 UVSSA PHKA2 HAND2 SLC3A2
EGFL7 EZR ZNF688 GNB5 IL1R1 SPRYD7 CPA6 CNST DMXL1 USP39 NF1 TCL1A ISL1 H4C12 NECTIN3 CHRM3 POMT1 AARD ADK LRP8 APOBEC3H RSBN1L SIN3A FAM186B GEN1
TAP1 CEP350 GNAO1 RASGRF2 TPT1P8 PDXDC2P CDH3 UBL7 LRRC75A SLC35F3 ATP6V0E2 WDTC1 PAPOLA TMEM64 FAR2 SLIRP MIS18A GLRX5 SCHIP1 PEF1 MICA ZNF267 RNPC3 PKD1 BRPF3
RNF4 SLC35G2 NOP14 CALCOCO1 ANAPC5 PAQR5 CLXN MMP25 MDGA1 DCPS PPP1R16A CMTM8 TIPARP ACTN3 ALDH3B1 SKIC8 SUN2 MYH4 JAKMIP1 RAB2B NEUROG2 PPM1E BMP7 DSCAM ARL5B
H3C15 RASGRP3 LMO1 DARS1 DBH SLC25A28 FAM110A JMJD8 PDK1 NUTM2G CCDC82 PHACTR2 SACK1A FOXC2 DCTN1 CCAR2 EOLA1 XKR6 PCED1B CLK3 SRRM3 ANKRD11 KMT2E PTPRG TNRC6B
RPL34 SLC19A3 FILIP1 DENND1B ANKRD42 NIPA1 FBXO11 PSMF1 TMEM44 TWSG1 APOBEC3F NUDT4 FOXP1 THAP7 PARL PABPC1L2B CKMT2 CLTC H3C14 SAT1 FUBP3 GDAP1 ZC3H12A VTI1A PEX5
STUB1 SSTR5 GTF2A1 CD27 LENG8 SUPT4H1 BIRC5 GRID2 POPDC3 MICALL2 RPS2 DPP3 RSKR KAZN CDC50A TRAF7 RABL2B MAP3K9 ENTPD2 HLF COL4A3 ARFRP1 TNK1 EIF4G2 MXD1
TMX4 SGMS2 ZEB2 PAX5 ASCC3 MYO1B IFT43 LMCD1 GAREM1 MYCBP BRD3 MCRIP2 FAM120A RAB3C PRICKLE1 GCLC PCSK6 INAFM1 CCSAP SLC2A1 NFKB1 HS3ST5 ALDH1L1 APOBEC3B MYH13
RHBDL2 KMT2A RBM26 PCMTD1 ZNF566 MVD AGAP1 PLEKHB2 SLC8A1 DNAJC25-GNG10 CPT1B SLC16A1 PTDSS2 SSRP1 ASH1L GPR84 KLC2 USP12 FIS1 RAET1E TPRG1 LHX8 OR4F3 CFAP58 EMC1
THSD4 DGKA STAG3 ENPP4 MYL12A HOXA13 TMCO1 KIFAP3 INTS11 FBXO30 SIRT5 DYRK2 CRIM1 GSTM5 NLGN4Y RNF32 BTG1

Gene list: PMC4503685-pone.0126566.s003.xls-LBH589 Vs Blank up-Unnamed 18
Study: PMC4503685
